Gene set: 19286929-SuppTable2k
Species: Homo sapiens
Database: Harmonizome dataset GeneSigDB Published Gene Signatures
Study: PMID:19286929
Link: http://genesigdb.org/genesigdb/signaturedetail.jsp?signatureId=19286929-SuppTable2k
Set type: PubMedID
Association: gene-PubMedID associations by PubMedID of publication reporting gene signature
Measurement: association by data aggregation

Genes (18):
BANK1 BIVM BLNK EBF3 FCER2 FCRL1 IFI44L IFIT3 IGHMBP2 IGSF6 LILRB3 SCGB1A1 SEMA3B SEMA3E SEMA4A SEMA4D SEMA4F VPREB3
